ZNF701 (zinc finger protein 701)
Homo sapiens, ChEA3 tissue library, retina

Content: genes co-expressed with the factor in samples of this tissue

Co-expressed genes (300):
ZNF264, EIF4ENIF1, ZNF549, WWOX, CTD-2245F17.3, ZNF613, MACROD2, ZNF28, BCAS3, ZNF585B, ZNF568, CYP2J2, ANKRD18A, TFIP11, AMN1, TAB3, CDKL5, ZNF81, ZC3H12B, PHF8, ZNF470, BCLAF3, MCF2L2, PARD6B, VPS53,
MON1B, SAMD12, ZNF808, SFI1, FUT3, RPS6KA6, C22orf39, RP11-515E23.1, DNAI4, ZNF44, ZNF347, XPNPEP3, FITM2, DEPDC5, FTO, ZNF562, TLCD2, CALB1, GABRB2, ZNF716, DNAAF4, TAF1, NAPG, ZNF155, IL12RB2,
ZSWIM7, ZNF320, ZNF836, ZNF70, PXMP4, KCNC4, ZNF780A, TLR2, ZNF557, ARHGAP26, ZNF674, PATJ, ZNF611, RP11-390M11.1, CHFR, ZNF525, ZNF813, ZNF814, ARHGEF9, PPARGC1B, ZNF746, CHURC1, ADGRE2, LIPC, TNRC6B,
PTPN3, SLC2A11, MAP4K2, ALG13, MPV17L, CCDC148, ZNF793, MTO1, MRTFB, FBXL20, TMEM40, ZNF587, RHEX, LRTOMT, ZNF426, CCL28, GPR82, SNX18P3, PPARA, FGGY, ZNF234, CTXND1, NFAT5, ABHD12B, TOX4,
WT1, USP25, ZNF442, GLDN, DNAH2, ZNF571, SRGAP1, WDR31, ZNF570, NEGR1, TEX9, STK3, KCNJ16, SMYD4, ERN1, RAB3IP, ZNF331, ZNF480, NCOR1, ZNF585A, CLEC16A, CFLAR, ZNF844, TCEANC, CECR7,
CFAP61, RFFL, ZNF383, ZNF506, ZNF773, LRRC57, LILRB3, RPS26P30, EFCAB6, HYDIN, MS4A15, ZFP14, TBC1D32, KASH5, OSBPL2, SRGAP2C, SLFN13, REL, ZNF624, DUXAP9, SHANK1, ZNF829, ZSCAN5A, ZNF429, UFD1,
ACAP1, LAMP3, GTF2IP20, TPM3P9, PIWIL1, ZNF333, TACR2, ZNF791, TERF2, C12orf76, ZNF343, WDR59, LCA5L, FLACC1, DNAL1, GPR155, ADAP2, RNF213, ANKRD13C-DT, CFAP221, ZNF114, RGPD6, AL354822.1, ADGRG4, TFPI,
ZNF493, ZNF441, ZNF529, DNAH9, TRIM64B, PHF12, SLCO2B1, EPB41L4A, RNF115, SNX27, UBOX5, KIR3DL2, VPS13B, RAET1M, L2HGDH, HLA-DPB1, STK33, IGSF10, CDH22, WDPCP, ZNF766, TNFSF15, ZSWIM1, PLEKHD1, CFAP263,
ZNF790, CYB5R5, USP32P1, AHCYP5, MATN1, ANKRD34C, HHLA2, COG6, HELB, CCDC127, XKR9, ACSF3, RNFT2, MUC4, PCNX2, KCNJ6, CAPS2, SCGB3A2, THUMPD1, RP11-52B19.10, MTND2P13, AVL9, SGSM1, HHLA1, POTEB,
SEC14L6, RP11-754I20.1, HCAR1, VSTM1, OPHN1, ZNF616, CATSPERG, TMC1, PRLHR, NCOA6, RP11-574M7.1, MX2, UQCC1, TIGIT, ZNF365, MTRFR, TGM4, SPATA31D1, APOL4, MAPDA, MLIP, ZNF548, ATP9B, OR7A17, BBS5,
AAK1, TAF8, RP11-571E6.4, MUC3A, ZNF519, AP4S1, MTCO1P46, SIRPB1, FAM231D, CFAP92, GSTO2, NFX1, WHAMMP3, NUGGC, CD40, FAM47E, ERVW-1, HNRNPA1P76, ZNF652, CCDC125, RP11-1217F2.17, ZNF101, RBM28, RP13-726E6.2, LIMS3,
AC009299.4, CACNA1A, KLF8, CXCL2, EXOSC6, PPIP5K1, SMG1P7, FOXRED2, BPIFB9P, ZNF490, ZNF670-ZNF695, NLRC3, AL109923.1, MTND5P33, MTCYBP32, ZSCAN30, MTND6P18, KSR2, RP11-1023L17.2, ITGAM, FAM228B, S100A7A, RPRD1B, MUC12, MYORG
